Organism: Mus musculus (genes given as human orthologs)
Source: Harmonizome dataset ChEA Transcription Factor Binding Site Profiles
Set type: transcription factor binding site profile
Association: gene-transcription factor binding site profile associations from low-throughput or high-throughput transcription factor functional studies
Measurement: association by data aggregation

Genes (275):
ABCD1, ABHD14B, ABHD2, ACVR2A, ADAMTS2, ADCK5, ADD2, AIF1, AKAP1, ALG9, ANKRD42, ARHGAP22, ASGR2, ATAD2B, ATF6B, ATP6V0A1, ATRX, BCO2, BTC, C2orf80, CAB39L, CAPZA2, CARHSP1, CASP1, CBL,
CCDC106, CD274, CD53, CD68, CD74, CDC26, CDC42SE1, CDCA7, CEP20, CLEC6A, CLEC9A, CLN8, CLSPN, CNP, COTL1, COX18, COX7B, CPAP, CRIPT, CSF3R, CTPS2, CTSB, CTSD, CTSS, CYBB,
CYBC1, CYP46A1, CYP4F2, CZIB, DAPP1, DCTN5, DENND2A, DENND4B, DIDO1, DMPK, DNAL1, DTX2, DTX3L, EHD1, EIF2S1, EIF4ENIF1, ELF4, ELP3, EN2, ENTPD1, ERAP1, ERCC6L, ERP29, ETV3, FAM117B,
FAM168A, FASTKD3, FLT3LG, FPGT, FREM2, FTL, FYRD1, GBP2, GBP3, GBP6, GDA, GIMAP6, GINS3, GOLT1B, GPR150, GPR18, GPR68, GPR88, GRIPAP1, GRN, GSAP, HAX1, HELB, HEXA, HK3,
HLA-A, HLA-DMB, HLA-G, HMGCL, HMOX1, HOXA1, HOXC10, HRH4, HSD17B4, HSP90AB1, HTATIP2, HTR2C, HTT, IDE, IFI35, IFIH1, IFNB1, IL18R1, IL6R, INTS12, IRF5, IRGM, IRX3, IRX5, ISCU,
ISG20, ITGA5, ITPKA, JAML, JDP2, KHNYN, KIF27, KLF7, KYNU, LAMP1, LBR, LDHC, LIG4, LPXN, LSG1, LY86, LYAR, LYZ, MACIR, MAN2B2, MARCKSL1, MCUB, MGAT1, MIS18A, MLKL,
MMD, MNT, MOV10, MSH3, MST1R, MTM1, MTMR2, MX2, MXD1, MYO1C, MYO6, N4BP1, NAAA, NABP1, NAPSA, NAT2, NCF1, NCKAP1, NCKIPSD, NECAP2, NEDD4, NLRP3, NOL4L, NSD1, NUP160,
OCSTAMP, OR4C6, OR5I1, OSBPL3, OTUD7B, PARP14, PARP8, PCNX4, PDHA2, PDLIM2, PFKP, PGM2L1, PHGDH, PLD4, PLEK, PNRC1, PPM1K, PPP1R9B, PRCP, PRKN, PRSS2, PSMA5, PSMB10, PSMB8, PSME2,
PTBP3, PTK2, PTPRJ, PXK, RCHY1, RECQL5, RETREG3, RFX4, RGS2, RHPN2, RIT2, RNF114, RNF144B, RTP4, RUBCNL, RXFP4, S1PR2, SERPINA9, SH3BGRL, SHTN1, SLC10A7, SLC12A6, SLC15A3, SLC5A12, SLFN13,
SLITRK1, SLURP1, SNX10, SNX30, SOCS1, SPMAP2L, SPOP, STAMBPL1, TAPBP, TAPBPL, TAS2R38, TCP1, TGFB2, TLN1, TLR4, TLR9, TM6SF1, TMEM168, TMEM18, TMEM229B, TMEM268, TMEM39A, TNFSF13B, TPGS1, TPRA1,
TPST1, TREM2, TRIM26, TTC5, TXN2, UBA7, UCP2, USF1, USO1, USP18, UTS2B, VEZF1, VPS26A, WASF1, WIPF1, XCR1, XDH, XPO6, ZBTB32, ZDHHC6, ZEB2, ZFHX4, ZFX, ZNF296, ZNG1A

Set: IRF8-21731497-J774-MOUSE
Study: PMID:21731497
